Relations of Homo sapiens ASAH1 in MSigDB transcription factor motif sets, through Pathway Commons

ASAH1 has its expression controlled by FOXF2; POU2F1.